Organism: Homo sapiens
Source: Enrichr library Virus-Host PPI P-HIPSTer 2020
Set type: human proteins that interact, or are predicted to interact, with a virus or viral protein
Resource: http://phipster.org/

Genes (119):
- TUBA1A (tubulin alpha 1a)
- DAAM1 (dishevelled associated activator of morphogenesis 1)
- MASP2 (MBL associated serine protease 2)
- STAT3 (signal transducer and activator of transcription 3)
- EZR (ezrin)
- UBC (ubiquitin C)
- ARHGEF4 (Rho guanine nucleotide exchange factor 4)
- GAPDH (glyceraldehyde-3-phosphate dehydrogenase)
- SMURF1 (SMAD specific E3 ubiquitin protein ligase 1)
- APP (amyloid beta precursor protein)
- CFHR5 (complement factor H related 5)
- CUL4B (cullin 4B)
- NPM1 (nucleophosmin 1)
- TP53 (tumor protein p53)
- ENAH (ENAH actin regulator)
- CSMD3 (CUB and Sushi multiple domains 3)
- TTN (titin)
- ICAM4 (intercellular adhesion molecule 4 (Landsteiner-Wiener blood group))
- GSK3B (glycogen synthase kinase 3 beta)
- CFHR3 (complement factor H related 3)
- SOS2 (SOS Ras/Rho guanine nucleotide exchange factor 2)
- CBX5 (chromobox 5)
- MDM2 (MDM2 proto-oncogene)
- CSNK2A2 (casein kinase 2 alpha 2)
- YWHAB (tyrosine 3-monooxygenase/tryptophan 5-monooxygenase activation protein beta)
- C6 (complement C6)
- SELL (selectin L)
- VARS1 (valyl-tRNA synthetase 1)
- VSTM2B (V-set and transmembrane domain containing 2B)
- SVEP1 (sushi, von Willebrand factor type A, EGF and pentraxin domain containing 1)
- ITGA4 (integrin subunit alpha 4)
- FMNL1 (formin like 1)
- YWHAZ (tyrosine 3-monooxygenase/tryptophan 5-monooxygenase activation protein zeta)
- LILRB1 (leukocyte immunoglobulin like receptor B1)
- SUMO1 (small ubiquitin like modifier 1)
- SRPK2 (SRSF protein kinase 2)
- SELP (selectin P)
- SH2B2 (SH2B adaptor protein 2)
- NOTCH1 (notch receptor 1)
- PDE4D (phosphodiesterase 4D)
- TRIB3 (tribbles pseudokinase 3)
- C2 (complement C2)
- STAT1 (signal transducer and activator of transcription 1)
- ACTB (actin beta)
- MEX3C (mex-3 RNA binding family member C)
- YWHAQ (tyrosine 3-monooxygenase/tryptophan 5-monooxygenase activation protein theta)
- CD46 (CD46 molecule)
- TPO (thyroid peroxidase)
- ARHGEF11 (Rho guanine nucleotide exchange factor 11)
- SEZ6 (seizure related 6 homolog)
- NMT1 (N-myristoyltransferase 1)
- SFN (stratifin)
- C1S (complement C1s)
- YWHAG (tyrosine 3-monooxygenase/tryptophan 5-monooxygenase activation protein gamma)
- TARS1 (threonyl-tRNA synthetase 1)
- GRB2 (growth factor receptor bound protein 2)
- CFHR1 (complement factor H related 1)
- FBLN7 (fibulin 7)
- CD101 (CD101 molecule)
- SRPX (sushi repeat containing protein X-linked)
- TERF1 (telomeric repeat binding factor 1)
- C4BPA (complement component 4 binding protein alpha)
- ICAM1 (intercellular adhesion molecule 1)
- C4BPB (complement component 4 binding protein beta)
- DIDO1 (death inducer-obliterator 1)
- SQSTM1 (sequestosome 1)
- EVL (Enah/Vasp-like)
- APOH (apolipoprotein H)
- CTNNB1 (catenin beta 1)
- CSMD2 (CUB and Sushi multiple domains 2)
- EIF2A (eukaryotic translation initiation factor 2A)
- ACTA1 (actin alpha 1, skeletal muscle)
- ITSN1 (intersectin 1)
- RAD23B (RAD23 nucleotide excision repair protein B)
- CFB (complement factor B)
- CSNK2A1 (casein kinase 2 alpha 1)
- CFHR4 (complement factor H related 4)
- SIRT1 (sirtuin 1)
- EGFR (epidermal growth factor receptor)
- VCAM1 (vascular cell adhesion molecule 1)
- SEZ6L2 (seizure related 6 homolog like 2)
- EP300 (EP300 lysine acetyltransferase)
- GABBR1 (gamma-aminobutyric acid type B receptor subunit 1)
- ELAVL1 (ELAV like RNA binding protein 1)
- BAG3 (BAG cochaperone 3)
- TERF2 (telomeric repeat binding factor 2)
- CD8A (CD8 subunit alpha)
- PFAS (phosphoribosylformylglycinamidine synthase)
- WASF1 (WASP family member 1)
- CDK2 (cyclin dependent kinase 2)
- VCAN (versican)
- SEZ6L (seizure related 6 homolog like)
- B2M (beta-2-microglobulin)
- YWHAH (tyrosine 3-monooxygenase/tryptophan 5-monooxygenase activation protein eta)
- CFH (complement factor H)
- ICAM2 (intercellular adhesion molecule 2)
- HLA-DMA (major histocompatibility complex, class II, DM alpha)
- SUSD4 (sushi domain containing 4)
- TRIM28 (tripartite motif containing 28)
- SELE (selectin E)
- CFHR2 (complement factor H related 2)
- ATM (ATM serine/threonine kinase)
- CUL3 (cullin 3)
- SUMO2 (small ubiquitin like modifier 2)
- CUL1 (cullin 1)
- YWHAE (tyrosine 3-monooxygenase/tryptophan 5-monooxygenase activation protein epsilon)
- CD55 (CD55 molecule (Cromer blood group))
- LILRB2 (leukocyte immunoglobulin like receptor B2)
- CSMD1 (CUB and Sushi multiple domains 1)
- SRC (SRC proto-oncogene, non-receptor tyrosine kinase)
- BRCA1 (BRCA1 DNA repair associated)
- UBD (ubiquitin like modifier D)
- F13B (coagulation factor XIII B chain)
- ESR1 (estrogen receptor 1)
- ATP1B1 (ATPase Na+/K+ transporting subunit beta 1)
- CMAS (cytidine monophosphate N-acetylneuraminic acid synthetase)
- CD8B (CD8 subunit beta)
- FN1 (fibronectin 1)
- CR2 (complement C3d receptor 2)

Gene list: Enterovirus B73 full_polyprotein 1..2188
